# ofloxacin

Organism: Rattus norvegicus
Source: DrugCentral

Targets (16):
- Gabra1 (gamma-aminobutyric acid type A receptor subunit alpha 1): pIC50 4.96; ion channel
- Gabra2 (gamma-aminobutyric acid type A receptor subunit alpha 2): pIC50 4.96; ion channel
- Gabra3 (gamma-aminobutyric acid type A receptor subunit alpha 3): pIC50 4.96; ion channel
- Gabra4 (gamma-aminobutyric acid type A receptor subunit alpha 4): pIC50 4.96; ion channel
- Gabra5 (gamma-aminobutyric acid type A receptor subunit alpha 5): pIC50 4.96; ion channel
- Gabra6 (gamma-aminobutyric acid type A receptor subunit alpha6): pIC50 4.96; ion channel
- Gabrb1 (gamma-aminobutyric acid type A receptor subunit beta1): pIC50 4.96; ion channel
- Gabrb2 (gamma-aminobutyric acid type A receptor subunit beta 2): pIC50 4.96; ion channel
- Gabrb3 (gamma-aminobutyric acid type A receptor subunit beta 3): pIC50 4.96; ion channel
- Gabrd (gamma-aminobutyric acid type A receptor subunit delta): pIC50 4.96; ion channel
- Gabre (gamma-aminobutyric acid type A receptor subunit epsilon): pIC50 4.96; ion channel
- Gabrg1 (gamma-aminobutyric acid type A receptor subunit gamma 1): pIC50 4.96; ion channel
- Gabrg2 (gamma-aminobutyric acid type A receptor subunit gamma 2): pIC50 4.96; ion channel
- Gabrg3 (gamma-aminobutyric acid type A receptor subunit gamma 3): pIC50 4.96; ion channel
- Gabrp (gamma-aminobutyric acid type A receptor subunit pi): pIC50 4.96; ion channel
- Gabrq (gamma-aminobutyric acid type A receptor subunit theta): pIC50 4.96; ion channel
